# lipoproteins, vldl

Organism: Homo sapiens
Source: Harmonizome dataset GAD Gene-Disease Associations
Set type: disease
Association: gene-disease associations curated from genetic association studies
Measurement: genetic association by data aggregation from genome-wide association and other genetic association studies

disease cluster belonging to disease group metabolic (Genetic Association Database)

Genes (81):
- CNTN4 (contactin 4)
- SUCLG2 (succinate-CoA ligase GDP-forming subunit beta)
- AKR1E2 (aldo-keto reductase family 1 member E2)
- F13A1 (coagulation factor XIII A chain)
- GREM2 (gremlin 2, DAN family BMP antagonist)
- KLHL14 (kelch like family member 14)
- KAT14 (lysine acetyltransferase 14)
- BPHL (biphenyl hydrolase like)
- RAP1A (RAP1A, member of RAS oncogene family)
- PXDNL (peroxidasin like)
- GRIK2 (glutamate ionotropic receptor kainate type subunit 2)
- SGCZ (sarcoglycan zeta)
- ACVR2A (activin A receptor type 2A)
- MDGA2 (MAM domain containing glycosylphosphatidylinositol anchor 2)
- DNM3 (dynamin 3)
- CTNNA3 (catenin alpha 3)
- GAS2 (growth arrest specific 2)
- DLG1 (discs large MAGUK scaffold protein 1)
- XKR4 (XK related 4)
- SYT9 (synaptotagmin 9)
- MAPKAP1 (MAPK associated protein 1)
- PCDH10 (protocadherin 10)
- PTPRD (protein tyrosine phosphatase receptor type D)
- ELAPOR1 (endosome-lysosome associated apoptosis and autophagy regulator 1)
- MEGF10 (multiple EGF like domains 10)
- BPGM (bisphosphoglycerate mutase)
- LAMA3 (laminin subunit alpha 3)
- FGD4 (FYVE, RhoGEF and PH domain containing 4)
- SEMA6D (semaphorin 6D)
- KCNMA1 (potassium calcium-activated channel subfamily M alpha 1)
- ITGA6 (integrin subunit alpha 6)
- MYO16 (myosin XVI)
- SHROOM4 (shroom family member 4)
- CNTN6 (contactin 6)
- SPG7 (SPG7 matrix AAA peptidase subunit, paraplegin)
- PLCL2 (phospholipase C like 2)
- PARP8 (poly(ADP-ribose) polymerase family member 8)
- DMD (dystrophin)
- ZNF385B (zinc finger protein 385B)
- NRXN3 (neurexin 3)
- ORC3 (origin recognition complex subunit 3)
- LPIN2 (lipin 2)
- UBR3 (ubiquitin protein ligase E3 component n-recognin 3)
- KLHL29 (kelch like family member 29)
- HSPA4L (heat shock protein family A (Hsp70) member 4 like)
- LTBP1 (latent transforming growth factor beta binding protein 1)
- GPM6B (glycoprotein M6B)
- TRHDE (thyrotropin releasing hormone degrading enzyme)
- LRP1B (LDL receptor related protein 1B)
- MAGOHB (mago homolog B, exon junction complex subunit)
- HIBADH (3-hydroxyisobutyrate dehydrogenase)
- VEPH1 (ventricular zone expressed PH domain containing 1)
- TAF3 (TATA-box binding protein associated factor 3)
- LRBA (LPS responsive beige-like anchor protein)
- DNAH5 (dynein axonemal heavy chain 5)
- FGF12 (fibroblast growth factor 12)
- PDE1C (phosphodiesterase 1C)
- NCKAP5 (NCK associated protein 5)
- PPEF2 (protein phosphatase with EF-hand domain 2)
- DEFB127 (defensin beta 127)
- LRRC4C (leucine rich repeat containing 4C)
- CACNB2 (calcium voltage-gated channel auxiliary subunit beta 2)
- NEBL (nebulette)
- STYK1 (STY kinase 1)
- PCDH9 (protocadherin 9)
- ABCC4 (ATP binding cassette subfamily C member 4 (PEL blood group))
- MBD5 (methyl-CpG binding domain protein 5)
- EXOC5 (exocyst complex component 5)
- EHF (ETS homologous factor)
- RBFOX1 (RNA binding fox-1 homolog 1)
- CHPT1 (choline phosphotransferase 1)
- CADPS (calcium dependent secretion activator)
- GABRG2 (gamma-aminobutyric acid type A receptor subunit gamma2)
- CENPF (centromere protein F)
- GRIN2B (glutamate ionotropic receptor NMDA type subunit 2B)
- CDK8 (cyclin dependent kinase 8)
- MYO10 (myosin X)
- ZFHX4 (zinc finger homeobox 4)
- RNF150 (ring finger protein 150)
- MIR99AHG (mir-99a-let-7c cluster host gene)
- SEMA3C (semaphorin 3C)
